F-bar domain binding
Candidozyma auris, Gene Ontology annotations

Binding to an F-BAR domain of a protein, a domain of about 60 residues that occurs in a wide range of cytoskeletal proteins.

Identifier: GO:1990808
Parent terms: is a protein domain specific binding
Aspect: molecular function
Evidence codes: IEA electronic annotation

Genes annotated directly (1):
- B9J08_004138: enables, IEA
